hsa-miR-324-5p
Homo sapiens, Harmonizome dataset MiRTarBase microRNA Targets

Link: http://mirtarbase.mbc.nctu.edu.tw/php/detail.php?mirtid=MIRT000527
Set type: microRNA
Association: target gene-microRNA associations from low-throughput or high-throughput microRNA targeting studies
Measurement: association by data aggregation

Genes (245):
AARS1, ABCC4, ACIN1, ACTB, ACTN4, ADGRB2, AGAP1, AGO1, AHNAK, AK3, ALDOA, ANAPC13, ANXA6, ANXA7, APOF, ARF1, ARFGAP2, ARHGEF10L, ARID1B, ARID5A, ARNT, ARPP19, ASF1B, ASS1, ATP5F1B,
ATP5PD, ATXN2L, BIVM, BOP1, BTBD2, BTN3A1, C8orf33, CACHD1, CBS, CCND3, CDC123, CDS1, CELF2, CENPB, CFL1, CHCHD10, CKB, CLN6, CLPB, COL14A1, COL6A1, COPS3, COX5A, CRY1, CS,
CTTNBP2NL, CUEDC2, DAP3, DBT, DDX11, DDX20, DEAF1, DEF8, DNAJC11, DNAL1, DYRK1A, DYRK1B, EDC3, ELOVL5, ESD, FAM43B, FBL, FLNA, FOXC1, GANAB, GEMIN5, GID8, GIGYF1, GLI1, GMNN,
GNB2, GTF3C1, H3-3B, H3C15, HMGXB3, HNRNPA1, HNRNPH2, HNRNPL, HOXA9, HSD17B4, HSPA1B, HSPD1, HTT, IPO5, ITM2C, ITPR2, JCAD, KCNG1, KHDC4, KIF3B, KLHDC3, LACC1, LARS2, LDHA, LDHB,
MAPKAPK2, MAZ, MDC1, MEA1, MID2, MKLN1, MPI, MRPL14, MSH6, MTHFD1, MTMR12, MYADM, MYO1C, MYOD1, MZT2A, NANS, NDUFS1, NELFB, NFIX, NKX2-5, NME3, NSD2, NSMF, NUP160, NUP188,
NUP85, OSTC, PA2G4, PACS1, PAK4, PALM, PARM1, PAX3, PDRG1, PDXP, PFAS, PGAM1, PGK1, PIAS4, PIN1, PKD1, PMS2, POLD1, POLE, POLR2A, POLR3H, POTEG, PPIA, PPIAL4G, PPM1F,
PPP1R18, PRPF8, PSMA4, PSMC5, PSMD11, PSMD2, PSMD4, PSME1, PSME3, PTK7, PUM1, PXDN, RAB11FIP1, RAB1B, RAB6A, RACK1, RAD51D, RAP2B, RAPH1, RARS1, RBBP4, RELA, RER1, RNF26, RPL27,
RPL36AL, RPL37, RPP30, RPS2, RUSC2, SACK1H, SAP18, SAP30BP, SARS2, SCARB1, SCD, SCD5, SEC23IP, SEC61B, SEPTIN8, SF3B2, SLC25A3, SLC26A2, SLC39A10, SMAD2, SMARCD2, SMO, SNX7, SOBP, SPEN,
SPOPL, SRRM1, STXBP4, SYNGR2, TACC3, TAX1BP3, TBC1D10B, TBCB, TCF7L2, TCOF1, TIMELESS, TIMM50, TMEM129, TMEM63B, TMEM8B, TNKS, TP53, TRAFD1, TRAP1, TRERF1, TRPC4AP, TUBA1A, TUBA1B, TUBA1C, TUBB,
TUBGCP6, TUFM, TUT1, UBA1, UBE2I, UBE2S, UBL5, UNKL, USP16, USPL1, VANGL1, VPS51, WASHC5, WBP2, WIZ, XPO6, YWHAH, ZBED1, ZIC5, ZMYND11
